# mislocalized, curved actomyosin contractile ring

Organism: Schizosaccharomyces pombe
Source: PomBase single-locus phenotype annotations

A cell phenotype observed in the vegetative growth phase of the life cycle in which a cell forms an actomyosin contractile ring in an abnormal location, and the ring has a curved, or C-shaped, profile. The normal location is at the midpoint of, and perpendicular to, the long axis of the cell.

Genes whose perturbation gives this phenotype (1):
- pck1 (protein kinase C (PKC)-like Pck1): pck1::ura4+ (disruption, Not assayed or wild type, microscopy) PMID:10504305

Identifier: FYPO:0002164
Synonyms: actomyosin contractile ring displaced from midpoint and curved; contractile ring displaced from cell centre and curved; mislocalised, curved actomyosin contractile ring; mislocalized, curved actomyosin contractile ring during vegetative growth; mislocalized, curved cytokinetic contractile ring; mislocalized, curved mitotic contractile ring
Parent terms: is a actomyosin contractile ring displaced from midpoint
